Phenotype: bulb
Species: Drosophila melanogaster
Database: FlyBase phenotype annotations (phenotypic class, or the anatomical structure affected)
Description: A bilaterally paired synaptic neuropil domain located lateral to the ellipsoid body and anterior lateral to the fan-shaped body. It contains 80 microglomeruli characterized by their granular texture. It is formed primarily by the collateral arborizations of neuronal fibers that project to the ellipsoid body and by the terminals of the fibers projecting from the anterior optic tubercle and other neuropils.
Identifier: FBbt:00003682
Synonyms: BU; isthmus; Lat Tri; lateral triangle; ltr
Parent terms: is a synaptic neuropil domain; part of lateral complex

Genes whose perturbation gives this phenotype (1):
- inc (insomniac): inc<f00285> PMID:38498719
